Organism: Homo sapiens
Source: Rat Genome Database disease ontology annotations
Evidence codes: EXP inferred from experiment; IAGP association of genotype and phenotype

Genes annotated directly (2):
- WFS1 (wolframin ER transmembrane glycoprotein): EXP from CTD; IAGP from ClinVar; IAGP from OMIM; 27 more
- CDK13 (cyclin dependent kinase 13): IAGP from ClinVar PMID:25741868

Disease: autosomal dominant Wolfram syndrome
A Wolfram syndrome that is characterized by congenital progressive hearing impairment, diabetes mellitus, and optic atrophy and that has material basis in autosomal dominant inheritance of a heterozygous mutation in the WFS1 gene on chromosome 4p16.
Identifier: DOID:0080584
Synonyms: progressive hearing loss with optic atrophy and/or impaired glucose regulation; WFSL; Wolfram-like disorder; WOLFRAM-LIKE SYNDROME; Wolfram-like syndrome, autosomal dominant
Parent terms: is a autosomal dominant disease; is a Wolfram syndrome
